Organism: Sus scrofa
Source: Gene Ontology annotations
Aspect: biological process
Evidence codes: IBA biological aspect of ancestor

Genes annotated directly (1):
- VSIR (V-set immunoregulatory receptor): involved in, IBA

Further genes annotated to more specific terms (23):
STAT5A ARG2 DAPL1 ANXA1 RC3H2 CD69 ASCL2 RC3H1 GLI3 FOXP3 SMAD7 CD274 JAK3 LOXL3 IL2 IHH LGALS9 HFE A0A8W4FF84 TBX21 ZBTB7B RUNX3 CBFB

GO term: negative regulation of alpha-beta T cell activation
Any process that stops, prevents, or reduces the frequency, rate or extent of alpha-beta T cell activation.
Identifier: GO:0046636
Synonyms: down regulation of alpha-beta T cell activation; down-regulation of alpha-beta T cell activation; downregulation of alpha-beta T cell activation; negative regulation of alpha-beta T lymphocyte activation; negative regulation of alpha-beta T-cell activation; negative regulation of alpha-beta T-lymphocyte activation
Parent terms: is a regulation of alpha-beta T cell activation; is a negative regulation of T cell activation
Regulates: negatively regulates alpha-beta T cell activation
Child terms with annotated genes: negative regulation of alpha-beta T cell differentiation (17); negative regulation of alpha-beta T cell proliferation (5); negative regulation of NK T cell activation (1); negative regulation of CD4-positive, alpha-beta T cell activation (18); negative regulation of CD8-positive, alpha-beta T cell activation (4)
